Organism: Dictyostelium discoideum
Source: Gene Ontology annotations
Aspect: molecular function
Evidence codes: IBA biological aspect of ancestor; IDA direct assay

Genes annotated directly (2):
- phlp1 (phosducin-like protein): enables, IDA (has output heterotrimeric G-protein complex) PMID:16135826
- DDB_G0281815 (DUF410 family protein): enables, IBA

Further genes annotated to more specific terms (15):
ctaA DDB_G0268048 DDB_G0276243 DDB_G0277149 DDB_G0281521 DDB_G0283973 DDB_G0287815 DDB_G0290301 DDB_G0293512 mmgt oxaA oxaB spt16 tmem111 tmem93

GO term: protein carrier activity
Directly binding to a protein and delivering it either to an acceptor molecule or to a specific location.
Identifier: GO:0140597
Synonyms: protein carrier chaperone
Parent terms: is a molecular carrier activity
Child terms with annotated genes: membrane insertase activity (8); membrane protein dislocase activity (1); histone chaperone activity (6)
